ovary (part 2 of 2)
Homo sapiens, Harmonizome dataset TISSUES Text-mining Tissue Protein Expression Evidence Scores

One of the typically paired essential female reproductive organs that produce eggs and in vertebrates female sex hormones. (BRENDA Tissue and Enzyme Source Ontology, BTO_0000975)

Set type: tissue
Association: protein-tissue associations from automated text-mining of biomedical literature
Measurement: association by text-mining

Genes, continued:
SKI, DPF2, PTGIR, UBE2S, SOCS2, DIRC1, SND1, GPR174, SNURF, ALDH1A2, ENSA, SGTA, GABRE, YJU2B, PABPC1, STX1A, ART3, RBP5, AP1M2, ZNF653, ACAN, APOBR, FKBP4, IFNA17, NTRK1,
FXR1, CGB1, IDE, SNRNP200, KLHL8, RAB15, WNT2, GADD45B, GRK4, TM7SF2, EIF1AD, AVPR1A, F10, HRH4, ABO, AP1AR, B3GAT3, CABCOCO1, SNCG, A4GALT, OCLN, IL18, ADAM10, TAC3, CD2,
TEX101, FIBP, CD151, CHAD, PYCR1, LALBA, FCN2, CD14, FCER1A, RAB11A, ASB6, DYNC1I2, RAMP3, AKAP9, RASGRP3, CDK11A, SYCP2, CLEC2B, SOCS3, EIF2B5, DPF1, CDT1, LRRCC1, CEP83, HTN3,
C1QBP, HDAC11, LIPA, PLCB2, MRAP, RNF32-DT, TFR2, UBL4B, BCAM, CD82, CLEC10A, GBGT1, RGS10, VGLL3, B4GALNT3, TMEM97, CGGBP1, BIK, PLXNA3, PLAAT3, TGIF2, XCL2, GPR45, CADM2, KLF8,
FANCF, RHAG, STMN3, CLDN7, GPR150, ARMCX1, NDC80, FILIP1L, BCL9, NACC1, ZNF33B, PTK6, QNG1, PRTFDC1, MIRLET7E, TCEA3, IP6K2, SMARCD1, CLDN1, ITGB5, ROBO2, MLXIP, E2F3, TST, MEG3,
SNW1, MRTO4, HOXD9, ANXA10, CUZD1, PEG3, MAP3K11, NUDT9, PELP1, FOXQ1, CHRDL2, TSC22D3, EHD2, NFYA, PPP4R3A, DESI2, MRPL38, HOXA9, ABHD4, HOXA7, PRR15, SLC39A13, PIK3C2B, CSAG3, CSAG2,
GAL3ST3, DACT3, HEG1, MAP3K21, MRPS2, ANKRD22, SRPK1, DENND2D, GBE1, E2F5, RNASET2, SLC30A9, VASH2, ATP5ME, B3GNT7, SLC39A12, BST1, MIR210, ATG12, SLC30A6, CHMP2B, SCAMP4, FGD3, OSBPL6, TNFSF12,
SELENBP1, SKIL, TWIST1, SMOX, PCCA, GSTCD, PIK3R1, GLIPR1, SEMA3B, DNAJB11, PTTG3P, UNC45A, PNKD, CCNJ, BEX3, SLC35B3, DLX6, CNTNAP3, E2F4, CAMK1D, E2F1, MTA1, HELZ, DIXDC1, ZNF74,
GRAMD1B, DOCK1, MFGE8, KLF6, HSPG2, POU6F1, LTB4R2, NLRP4, DAXX, PIWIL3, DLC1, THOC1, PTGER1, CTDSP2, PCDHB10, SAA4, SLC7A5, GNB2, HSPA4L, AIFM1, EFNA1, CDC42BPA, TMC6, TFAP4, MUC13,
PLAAT1, CPM, CASP4, TNFSF8, WWTR1, ABCC5, S100P, ANGPT4, CHKA, AKNA, CNTN4, CANT1, IP6K3, NCOA3, USP36, ICAM3, MED18, RBBP8, PTGFRN, CDC42BPB, UQCRC1, MIR100, DDX46, DPP8, PDILT,
PRCD, MED1, PML, PRB3, REV1, CDCA7, PACSIN3, BACH2, PDZD4, IL1R1, TMPRSS4, FAM120C, SPINT1, SPRY3, ABCD4, ULK1, SHPK, ROCK1, ROCK1P1, KDM1A, NCOR2, ABCA8, RHOB, UPRT, MYO18A,
ZNF14, PTPN13, TUBB2A, ESRRG, VWC2, CRTC2, HNRNPCL1, RBM3, C1R, BTN3A3, PYGO2, HIPK3, SLC25A31, MAP1LC3B, HSD17B7, SLC2A14, EPHA3, SPTSSA, CIAO1, DIP2B, DENR, GEMIN6, TGFBI, KIF11, ZNF202,
IL17RD, PADI4, KMT2B, ADAMTS3, DLX5, ERMP1, MYNN, TPT1, DNAH9, TRIB2, PIM2, SIK3, CDH6, ARMCX2, STX8, PRKAG1, CKAP5, SERPINB5, CDK9, MIR221, ISM2, SLPI, SBK1, HOXC5, DAP,
CALR3, ACSL3, EMSY, RPS2, MRPL41, SDAD1, TSPYL5, PNLIP, EPHB1, TXNL1, PLN, PCDHA1, CCL25, LRP2, DNAH14, DNAH12, LEF1, DHCR24, GGNBP2, ANKRD17, S100A11, RARB, TMEM259, PAXIP1, RBX1,
LZTS1, CHST1, CWC15, RGCC, ATG7, NKX2-4, EPHB4, ITGA8, H1-3, NGLY1, ABCD1, ALDOA, SUZ12, OCIAD1, EPB41L3, SPRY4, DNAH5, GADD45GIP1, SDHAF2, THOP1, RNF123, CBY1, TENM1, CNOT11, PIK3R3,
ALDH1L1, ROBO4, ZNF695, GNPTG, RAB35, CFL1, MICA, RUNX1T1, IVNS1ABP, TSG101, ENY2, RNF4, XCL1, LAPTM4A, DLL4, MRPS15, CAND1, PURA, RAB25, ADD1, IFIT2, FOSL1, MIR192, MIR187, NUP54,
NRP1, SLC25A20, PRKACA, ATP11B, PRB2, DYNC1H1, IGFBP7, SORCS3, SLC38A9, APOBEC3B, CLEC11A, NEO1, SMAD9, NUMA1, AIFM2, PPM1A, SFN, SPTSSB, ZNF675, PGAP2, STARD6, HTR1F, ICAM4, ENTPD1, MAP2K2,
UPP1, PTPN21, GAGE12G, BTN3A2, NEU2, PRSS1, TGFB1I1, COL16A1, MIR145, SMARCA2, NEFH, PEA15, RUNX3, SSR2, PHF20, CD247, TTF1, MAGEA3, DACH2, YBX1, DHDH, TSSK3, HSPB8, LDOC1, RACGAP1,
RAD17, TGIF2LX, MUC4, IMPDH2, MCL1, CRHBP, PPCS, BUB1, CYP2R1, MIDN, DSC2, SH3GL2, SF1, STK17A, TP53I3, POU1F1, ABCB10, TMSB15A, GALP, ADRM1, XAGE1B, PPP1R15A, SSR1, GDF15, MAPK4,
RAB5A, TRIP6, CHFR, PCM1, RPL35, XCR1, IGKV3-20, OCA2, DSTN, SRSF10, ZSCAN12, PAK1, UQCRFS1, CUL1, PLK3, UPP2, PIK3C2G, PSME1, DKK1, PANX2, INPP5J, PRH2, CRISP3, ADAM2, ARPC1A,
TRGV11, GMFG, DPY30, ADAM7, CDKN3, PPCDC, NYNRIN, FGF18, CASP10, ASAH2, ELF3, CYP2S1, IL32, PRH1, HIPK2, SLC31A2, NUF2, CHMP1A, GREB1, FGG, NUAK2, IL24, MMP26, ZDHHC21, CNTN6,
SNAI1, NAV1, ETS2, PIGV, CSE1L, PIK3R2, APCS, MIRLET7D, CYP24A1, NPVF, RBBP5, TWIST2, MIR222, TCEA1, POLDIP3, TNFRSF10A, SQSTM1, COL11A1, PRRX2, METTL3, BCL10, AEN, WNT2B, SYNM, NOM1,
UMODL1, BBS2, KIF1C, MACROD1, NCAPD2, SLC2A9, CCL18, PAOX, RCVRN, RNASEL, UCA1, IPO7, CMC2, PEX13, COQ8B, ADGRE5, ANXA11, RNF8, TUBA4A, DSC3, APC2, STIP1, KLF12, ATF7, DENND5A,
AGR3, RAPGEF1, GTF2F1, CTNNA3, KCNJ9, KIF2A, RGS17, ATP13A5, KRT4, AGTR2, ARFGAP3, MED19, PDCD6IP, CLN3, AKAP12, CIAPIN1, RAMP1, CBX3, PDCL3, SUGT1, MYD88, UTP6, RUVBL1, PVALB, RTKN2,
IL4R, ELF4, DKK4, GANAB, VNN1, NFE2L2, FLNB, CTBP2, MIR17, PCSK5, UNC93A, LARGE1, BRD9, VNN2, SPRR2D, EPHA5, RNF112, SUSD4, FAF1, ABCD2, CHRD, HOXD11, PPP2CA, TRGV7, RABGAP1,
SARS1, GMEB1, TFAP2C, TKT, ANGPTL2, ARHGDIB, ITGB1BP1, TRGV8, CPS1, SLC16A3, LRP3, FBXO17, SLC7A11, CNN3, ATP2C1, SEH1L, ATP11A, FBXW7, ACOD1, PRKCE, TOP2B, EIF5A2, KHDC3L, NR1H2, NAB1,
PIGW, SUGCT, DKK2, DEFB129, CD248, S100A14, MAP2K4, FBP1, MIR214, DTL, TSPYL4, CUX1, TBX1, PODXL, BTG2, TBC1D1, WIPI1, BARX2, TGIF2LY, MN1, SORCS2, GCH1, PDCD10, BUB3, SLC25A1,
MTA3, STAM, TCP10L2, DPH5, MGA, UGT8, CREBBP, RMI2, NUDT1, ATOX1, UBR5, GLDN, NMB, KRT6B, CLDN15, DNAJA1, SLC27A2, S100A8, YAP1, DDR1, BHLHE40, GZMB, CCNB3, MYOF, G0S2,
PRPS2, CCT4, POLD2, ELOVL6, YIPF5, AGMO, ZMYND10, SLC7A6, RIPK1, DDX18, CD164, HSPH1, FOXD3, MT3, TRIM24, CCRL2, SLC39A7, GPR63, TRGV2, RXRB, CMTM5, TUBGCP4, GAPDHS, HSD17B13, LRRC38,
SLC7A13, PRPS1, RASAL2, PI15, IMMT, CHN2, ULBP2, MAL, TUFM, MCM3, U2SURP, LGALS8, PDS5B, OPA3, KCNMB3, A3GALT2, P2RY12, DPP9, MASP2, CTSH, GGT6, IMPDH1, PZP, PRMT7, SLC24A1,
KRT17, GGTLC1, EFNB3, PDE6C, GPR176, DDB2, TCP10L3, C19orf33, MX2, AKAP3, MAPRE2, SPRYD3, WT1-AS, KPNA2, CERS4, ST8SIA1, GGT5, KDM1B, PYCARD, KIF2C, GGT7, SGSH, MIR184, MRAS, SORT1,
MS4A3, PARM1, BNIP3L, NMBR, NOTO, DAZAP1, CCNG2, KCNH7, TPGS2, MNAT1, CD28, ANKRD37, COG3, SPIN1, PTGDR2, PKN1, ZNF165, PRPS1L1, BIRC6, DGKG, FGF6, NLGN1, ZDHHC2, RMI1, TFDP3,
PLA2G12A, SFPQ, KLRC3, BCL2L12, RRAS2, SEMA6A, KCNA10, DNM1L, GTF3C1, EVPL, CDC7, ISG20, OVCA2, ELAVL1, TCP10L, H6PD, MRTFA, BRI3BP, GPR4, SPHAR, MYO19, ZNF253, FGFBP2, VAPA, MAPKAPK3,
CUX2, CNMD, NDUFA13, SLC39A8, ECT2, DENND1A, NQO2, EFNA5, GSTK1, REV3L, TTYH1, ZFP57, ST6GALNAC1, CLDN16, GH2, JPT1, MAG, PLB1, PTPN6, COL17A1, HCCS, ARAP2, CDK5RAP1, ATF2, SLC34A2,
DHRS7, CYP27A1, HHAT, NCEH1, HMG20A, ZXDA, BTN3A1, MTUS1, MMP8, SRP14, COL21A1, SULT4A1, GNAI2, FOLR3, MAPKAP1, HOXA5, ABHD10, TLN2, FMNL1, SYNE1, ADHFE1, CMKLR2, PLXNA1, LARGE2, LAMTOR5,
PERP, P2RY11, PPAN-P2RY11, NAA10, COLEC11, PRDX5, DDB1, EPHA8, CDK10, PEX7, SMN1, INPP5K, MTX2, FLNC, HSD17B10, S100A9, DOK5, BSX, ILDR1, PTK2B, MAP2K6, LMTK1, GNB5, LASP1, HAAO,
LTBP4, RARS2, PSMB2, ATP5PF, PIK3R4, MEIS2, GLRX, FLRT3, IL18BP, PLPP1, WAS, SLC25A37, CAPN7, SFRP2, CYP2C8, EMP2, GSN, PCP4, BDP1, MIR98, SLC10A3, NAGK, ZNF43, COX8A, PANX3,
HRK, ALG10B, HES1, SPPL2C, ATP5F1B, AGAP2, MIR15B, MTFMT, UBE2Q1, ATP13A2, SEMG1, PLEKHG2, PEPD, PARVA, CPE, KLRK1, PSD3, RIMKLB, EMD, SMN2, HEXD, PKNOX2, NID2, OTOA, ADA2,
PLAAT4, HECA, PNPLA8, OR1E1, VMP1, GNGT2, LYPLA2, MAGEA6, HYAL2, IKBKB, MYO7B, PLPP2, GBP2, IDO1, DHX30, BBX, RAP1A, HOXB13, KRT75, GPLD1, FZD9, IFITM1, RABL6, IL1R2, ABCB5,
LONP1, PLBD2, COL1A2, PRKAR1A, EML2, ARFIP2, AKR7A3, PBX2, MANEA, MESD, DNM1, ADAMTS4, TIAM1, CGB7, NR4A3, DLG1, CGB5, MTX1, ZFR, MLN, GAGE12F, SRSF9, INTU, ATP2B1, TREH,
ARID3B, MGST2, TIE1, G3BP2, HCN3, DCTD, BRD7, DEPTOR, BBC3, BMP5, EPX, SLC16A4, GDF10, CGB3, CGB8, FGF17, SNX7, CLCN3, DCC, FGF16, RNF2, ST8SIA5, NEK11, CX3CL1, HAND1,
PPFIA1, FBL, CCNB1IP1, CALB1, HS6ST3, RAB11B, KNL1, HCAR2, FMO1, MASP1, SMC1A, FLRT1, OAS1, GANC, LMBR1, MIB2, KLF4, USP1, EN1, NR1D2, TFAM, SDR16C5, MOV10, ASH2L, ZBTB32,
PSMB9, HK2, LBX2, CA4, DGKA, TUSC3, SEPTIN3, CLDN11, ASPRV1, SETD1A, PCDH9, GFPT2, EFNB1, AGK, RRAD, AGPS, ARFGEF1, PRDX1, GALNT14, CUL9, SLC7A7, FBXO32, RS1, RBMXL2, ALG6,
NCOA6, KAT6B, TXN2, ARG2, IMMP2L, PTPN4, NKX6-2, VASP, NRM, UTP20, PTPN9, RDX, TSPAN12, PNPLA4, RGS5, MYH15, SWAP70, FKBP1A, PCYOX1, POGLUT1, GPR148, SETD7, AKR1C2, KAZN, PECR,
MIRLET7C, OR51E1, ZBTB10, CCDC34, POPDC1, GZMH, KPNA4, TRO, STN1, RGS3, MYEF2, DHX40, CALCB, CACNA2D1, SLC39A10, BTG3, NAXE, ATF7IP, OGDH, ZNF296, CAPN2, CITED4, SLC26A2, LPGAT1, CTRB2,
PPM1K, MAP1LC3A, GAL3ST1, DAAM1, HABP4, PRSS58, RANGRF, TRIM5, CCNI, ROBO3, VPS37A, CSTF2T, SEPTIN2, LRP6, SH3GL1, DEGS2, GNB1L, RFC5, CCN6, CBX4, HBG2, MVD, CD84, ARX, CTRB1,
GPAT2, POLN, TOP2A, WDR5, PREX2, SLC30A7, FCF1, TFAP2B, GLE1, SIM2, CLPS, MUC6, SPEN, CACNB4, CYP2C9, CYP4V2, RPA2, SELENOW, DDI2, NBL1, CA6, GALC, ATG3, FES, PSMC3IP,
ADAP2, RFC4, RIC3, KRT15, GALNT3, RBM15, LRRFIP1, RAB43, PDCL2, C2, HLA-DMA, STYK1, SLC6A15, HYAL4, SAA1, MYO1C, CATSPER1, SIM1, ART5, CALCR, NCR3, PIGO, MYDGF, ASPNAT, ACRBP,
KRT77, CPA1, CYP3A7, FBN2, RGPD3, CDK7, CNR2, ENTPD8, TLR9, HDX, CCT7, ACTR2, SLC38A4, FCN3, ZNF354B, PCSK9, IL13, CDV3, HSD17B12, SSBP3, BARX1, GSK3A, LDB3, TNKS, WDR36,
MEGF10, PTRH2, STK38, CCNT2, GPHRB, DOK1, RRN3, OSMR, PTPRG, CHST8, CRYGS, GJB2, ATP2B4, DND1, KL, CAVIN1, CHST10, FLRT2, TPST2, PLAA, GRIA4, APH1A, EDC3, GNS, RGS7,
ASAH1, WIPF3, CHAT, BLOC1S2, TGIF1, FAM20C, FMN1, GPHRA, GPR139, DDIT4, PNCK, AP2B1, AGO1, UBE2E2, CPQ, ALG10, PRKAB1, PF4, SPTLC3, SH2D3C, ALDH9A1, CYGB, DTYMK, GJA8, CRYBB2,
RAD51D, UBE2V2, GLS, CDC37, FZD8, KDM6A, SEPHS1, SLC26A11, RFC2, KCNIP2, RPS10, FLOT2, PRKAA2, APLP2, CACNB2, CHSY1, SPOCK2, CAMKK1, NSDHL, AMPD3, MKNK1, IVD, BCL11A, ETV3, LCLAT1,
FKTN, NDP, EPB41L1, UTS2B, GFPT1, SLC1A2, PBX1, EPHA7, UMOD, NEDD9, PADI2, TSR1, URB2, SEMA6D, AMY2A, SHARPIN, APOC3, SAE1, NDUFS2, EIF3H, CA3, ADGRL4, MESP1, PARN, STK17B,
IL12A, RCN3, GPR18, GDI2, INPP1, MTBP, MAGEC2, ARHGEF6, EIF3F, DGKB, RNF20, MTMR11, PARVB, POU6F2, MRI1, ZBTB35, UBE2M, SIX5, CES2, INPP5E, SH2D3A, ADM2, TRIM46, FGB, FGF13,
RAF1, AHCYL1, CXXC1, HS6ST2, OLFM1, RTP4, MUC21, UMPS, ADH1A, KDM2B, BAG3, PYCR2, GPBAR1, HTR4, CRYGB, OCRL, IZUMO1, MAPK11, GNB3, TTC34, KPNA3, MACC1, GLS2, PYCR3, UNC45B,
GNAL, FUCA2, ADPRH, CHRNB1, RASSF2, CTBP1, MAK, RFC1, FAU, IGF2BP3, EFNA4, KCNN1, CNTROB, ALOX12, OAT, CLIC4, SOX15, WRN, PRLHR, CENPF, ABCA9, ACAA1, CES3, P2RX3, FAP,
CRIM1, DUSP16, LAMA3, SCLY, TPRG1L, MDC1, RAD51B, GALNT2, HOXD10, OXSM, GNAI3, GRB7, FZD7, REM1, ARHGEF7, POP4, KCTD12, RANBP2, CTNNBIP1, RIPK2, BLOC1S6, MCRS1, APLF, AKAP8, ATF3,
MRGPRD, PCDH8, PLA2G3, RPL10, CPA5, KRT19, TFE3, CSAD, ST3GAL5, C5, MRPL1, KIFAP3, CTCF, EHF, PLSCR1, PNMA1, MMP24, CA14, CNBP, CAPN1, HDAC6, TOP1MT, LGALS7B, RASA3, GPANK1,
CHORDC1, SMNDC1, HS6ST1, IPO4, MYOC, CD163, ARF4, USP4, DNASE1L1, SOD1, FLOT1, RYK, UQCRH, RPS18P12, TFG, GTF2B, CHAC1, HCAR1, DPP7, ALDOC, RPS18, DGUOK, KCNN2, TSKU, SF3A1,
UPK2, ANKRD6, IAPP, DPEP1, HSPA9, GDF2, ATP5F1A, PAX6, RAB3IL1, GRM7, RING1, GGA3, MIR10B, EGLN3, SLC36A2, ALDOB, MAST4, INTS1, TES, MARK3, MGST1, ZNF23, TFCP2, PNPLA3, CTSG,
MANF, YWHAE, CD300A, KIF20A, RCE1, AGA, TAF1L, ATP6V0A2, TMED10, INPP5B, RPL13, CHST11, PRKAG3, OBSL1, SLC15A1, TNIK, ELOC, ABCC10, ST6GALNAC2, ADAMTSL2, UCN3, CAMK4, SLC1A3, ATR, CYP26C1,
SCGB3A1, KRT9, LYNX1, HEATR6, SEMA3F, SIVA1, B4GALNT2, LMNB1, UBE4A, GPSM1, ASRGL1, TNFSF13, H2AZ1, FOXL1, ITGA1, P2RY14, RPL3, ATL1, NDUFB9, TTL, PPFIA3, HOXB7, HBZ, SLC35E2B, UBQLN3,
P4HTM, MBOAT2, COG4, ABL1, TNXB, GAD2, MIR346, HMGB1, CD3E, SLC19A2, STX2, MCM5, GRK5, AQP9, GNAI1, PDGFRL, OSTM1, HTR2B, TRIM21, CMBL, MYO9B, ABCA6, EIF2B1, CELSR3, FGF14,
PRKAA1, MSN, HEY1, CES1P1, IRS4, TNNI1, FA2H, SFTPA2, RNGTT, MGST3, KCNMB4, SLC27A5, ZFHX4, MRAP2, DPPA3, SYDE1, ELOB, KRT23, PDCD1, ACSM2A, CEPT1, SUPT20H, SLC30A2, CLCN6, GALR1,
U2AF2, LECT2, RPS4X, ANGPTL1, ACADL, ATP2A1, KARS1, FSD1, LUZP6, TACC2, SLC4A9, APLN, GMFB, PSG3, SLC30A5, DGKZ, ABCA3, NMI, OR10A4, ZAN, LYPLA1, KRT72, HCN1, C1GALT1C1, CEACAM8,
SCNN1B, MAZ, MIR183, PRCP, HLA-DRB1, ACOX3, LMLN, IFNA21, IGF2BP2, PRDX2, SLC26A1, TEAD2, TDRD9, TFIP11, TXNL4B, MYCT1, MAGEE1, ACOX1, EXOSC4, TBXAS1, BAAT, CCDC27, TRIB1, CDK12, HUS1,
IL11, ETV5, GNAT3, ATP2B3, NMNAT3, CELF4, GRIK2, SLC13A3, KIF4A, C19orf48P, PIF1, C1GALT1, NACA3P, HCLS1, SYPL1, SPINT2, SUMF2, ABHD14A, CBR3, RALGDS, DPH3, PPP1R13L, RAP2A, GBP1, HOXA13,
RXRG, CTSV, UBA2, TACC3, CABLES1, USH1G, CHD3, GET3, DCAF1, TECTA, PIK3C2A, SEMA3A, PCDH11Y, YAF2, ANGPTL4, ADAMTS5, ATAD3A, MPEG1, PDE4B, TXNRD2, LIFR, LINGO1, AGO3, RPL9, PTGIS,
NELFB, GPR78, MTA2, NAGPA, C9, HTR3A, ADORA2B, MSL2, HOXB1, MAGEA1, GPAM, GOLGA2, LPAR1, SFRP1, PNPO, KEL, TAF7, SOX11, AGPAT1, FLT4, WNT3A, SIRT4, RPN1, CLMP, CST3,
NNT, GZMM, CHST4, CASP5, GLI2, TPMT, RPS13, ATG5, KCNH3, TRPM7, MAS1, C8A, TAGLN2, TNFRSF6B, PCDH11X, ABCC11, RAB10, PFKL, MYO18B, ECHS1, NDN, MAD2L1P1, ARR3, PLSCR3, GSTO1,
SEPTIN12, PRKCH, DMRTA1, CD83, CHST7, SMR3A, RELA, COL4A2, MAP4K4, GSTT4, ALDH18A1, SLC3A1, SLC26A3, SLC6A2, GSTT1, PSG5, POMT2, PKIA, TRIM28, LIN28B, MINK1, LRBA, MIR31, MFRP, LAIR1,
LCN2, CA13, FGFR4, ETFDH, FXYD2, MLPH, OSBP2, GALNT1, TNFAIP2, FKRP, CPA4, MTHFD1L, ATG14, EPSTI1, RDH10, SLC10A2, DFFA, TBCA, ALDH1A3, LSAMP, MMP23B, RPS6KA1, RHEB, CENPE, MMP28,
IRAK4, NCOR1, RPTOR, TRPM1, GNMT, POLR2E, TEAD3, SUGP1, IL33, PPAN, IGSF5, ABCA5, PPP2R2D, TNFAIP8, SEPTIN5, PLPP6, CROT, NPR3, PDE4C, ELMO1, LYAR, EED, CCL20, TRAF1, MAP3K1,
PTPRK, AQP6, CENPV, ABCC9, SLC39A14, CAMK2G, TRAF3, IQGAP1, CAMK2N2, VEZT, KCNK13, RAB24, AZIN1, COL7A1, PDCL, FAAH, FEM1B, ANAPC5, TMEM200C, TMEM200A, KRT33A, TRADD, BACE2, RPGRIP1, IFNA2,
ATAD2, ATP1A3, PTMS, MYO15A, ARNT2, E2F8, DGAT1, SNAP23, NOSTRIN, RRM2, FCN1, CACNA1G, CLDN6, SLC10A4, SENP3, PON2, PFKM, NSG2, KIF3B, XPNPEP1, NDRG1, SLC25A18, FKBP7, FKBP9, SERPINB8,
RPGRIP1L, SCN3B, VEGFB, ASPH, CALCRL, PROC, NR1H3, PRPF8, KAT2B, CD226, CNTN2, CCBE1, HMCN1, SLC6A17, TRAF5, MTNR1A, OS9, SV2A, WDR62, KCNK6, TXNDC9, ERAP1, POLR2A, SPOCK1, WDHD1,
AK2, GJA5, SEMA3E, CDC34, CHL1, TEK, CPB2, KCNJ10, STAG3, SSBP2, FKBP6, CDH11, MRPL12, YWHAH, HNMT, TMBIM4, KLK2, MAD2L1, ADIPOQ, RAD54L, DSG2, NPY1R, RAET1E, SFTPA1, CTTN,
MTNR1B, NACA, SLC22A11, SART1, RRM1, FDCSP, AOX1, MIR10A, SOD3, WDR77, GGN, PPM1D, PMM2, BCKDHA, AURKC, ABCC8, ITPR2, OTC, SIK1, FUCA1, OR1J2, CDK5R1, CTNNA1, SHROOM2, FKBP3,
RLN1, PRMT5, NUCB1, FRK, RPL29, BCCIP, NTN1, NOP53, TIMM23, MANEAL, ACKR5, PDHA1, GJB1, DEFB4A, TUBB2B, SH3KBP1, PMM1, MXD1, NEK8, POLM, RPS17, MIR203A, NCOA1, CDH9, SLC7A3,
HOXB5, PTPRB, NLRP2, CA9, PALLD, MRGPRX2, BEAN1, SLC30A4, P2RX1, FXN, JAK3, RARG, PNMT, CDC42SE2, KCNC2, SERTAD1, CAMK1, IRF9, PTP4A1, NFE2L1, CITED2, PFAS, USO1, PLAGL2, PTPRF,
TYK2, MIR19A, CALCOCO2, ANKRD23, RAD9A, MYO10, TCF21, AGR2, C11orf58, ULBP1, LINS1, MKNK2, NAP1L1, HES6, TAF1, CCL7, MIR130B, ICA1, CD3D, KCNJ8, SERPINA1, GPR17, DHRS2, ELK3, CNGB3,
ALX1, CA12, SERPINA10, KRT14, ADAMTS9, MMD2, HPSE2, MIR93, COL15A1, PPT2, CD177, RBBP4
